Gene list: GOBP_MESENCHYMAL_CELL_DEVELOPMENT
Species: Homo sapiens
Database: MSigDB 2026.2.Hs, GO biological process
Description: mesenchymal cell development
Exact source: GO:0014031

Members (5):
- NOTCH1 (notch receptor 1)
- FOXC1 (forkhead box C1)
- HEYL (hes related family bHLH transcription factor with YRPW motif like)
- TBX20 (T-box transcription factor 20)
- HEY2 (hes related family bHLH transcription factor with YRPW motif 2)
